Set: Decreased Lean Body Mass MP:0003961
Species: Mus musculus
Database: Enrichr library MGI Mammalian Phenotype Level 4 2024
Set type: genes associated with a phenotype
Resource: http://www.informatics.jax.org/

Genes (342):
Ace2, Acsl3, Acsl4, Adam32, Adcy3, Adgra1, Adipor2, Adora2a, Agbl1, Agpat4, Agpat5, Agrp, Aif1, Akap9, Akt1, Aldh3b1, Alg13, Alg8, Alkbh7, Ap1g1, Apmap, Arap1, Arhgap21, Arl10, Arl4d,
Asnsd1, Aspm, Atg4b, Atl2, Atp5f1a, Atp6v0b, AU040320, Baz2b, Bbs2, Bbs5, Bbx, Becn1, Bicral, Btbd7, C14ORF39, C1qtnf2, C1qtnf9, C1rl, C4a, Calm1, Camk1d, Camsap3, Cbx4, Ccdc198, Ccdc93,
Cd27, Cdc27, Cdh19, Cdipt, Cdk5rap2, Cep19, Ces5a, Chd7, Cisd2, Clpp, Cnih1, Cnot4, CNTNAP5, Coq2, Cox4i2, Cpap, Creb3, Crh, Crlf3, Scp2, Cyb561, Cyp17a1, Cyp19a1, Degs1, Dgkd,
Dguok, Dhx29, Dicer1, Dlk1, Dll1, Dmxl2, Dnai2, Dnase1l2, Dnd1, Dnmt3a, Dpp8, Duoxa2, Dusp26, Dusp3, Ech1, Eif1ad, Eif3f, Eif4g1, Elk4, Elmod2, Elovl5, Emc3, Emc8, Eomes, F2,
F7, Fadd, Fam81b, Fancl, Fbf1, Fbn1, Fbxl3, Fgf10, Fitm1, Flnb, Flt3, Fndc3a, Fos, Foxp2, Fshr, Fst, Fto, Fut4, G2e3, Gabrg3, Gdf15, Ghr, Ghrh, Ghrhr, Gimap6,
Glp1r, Gmds, Gmps, Gnas, Gnptab, Gpatch4, Gpr15, Gprc6a, Greb1l, Grik4, Grin2d, Grm3, Gsto1, GULOP, Gzf1, H6pd, Hdgfl3, Herc1, Herc2, Hkdc1, Hmgcs2, Hmgn1, Hsf5, Htr2b, Htr2c,
Id2, Igf2bp2, Il31ra, Ilrun, Inpp1, Inpp5a, Ints12, Iqsec3, Irag1, Itgae, Kash5, Kat14, Kbtbd8, Kcnab2, Kdg4, KIAA0825, Kiss1r, Kti12, Ldlr, Lep, Lepr, Lmod3, Lpin1, Lrrk1, Ly6g5b,
Maf1, Magel2, Mamld1, Mars2, Marveld3, Pcm1, Mboat7, Mc3r, Mc4r, Mcidas, Mcph1, Mcu, Mfn2, Mfsd2a, Mib2, Mical2, Minar2, Mindy2, Mir129-2, Mmaa, Mmp20, Mpv17l2, Mrps22, Msi2, Mtor,
Mysm1, Nans, Nbea, Ncbp3, Negr1, Nexmif, Nfkb1, Nhlh2, Notum, Npy5r, Npy6r, Nsun2, Ostm1, Padi3, Papola, Pappa, pc, Pde10a, Pde8a, Pdyn, Pfas, Pfdn5, Pigf, Phf6, Phkb,
Pias2, Pik3c2a, Pik3ca, Plac9, Pnliprp1, Ppard, Pparg, Ppargc1a, Ppp2r2a, Ppp2r5c, Prdm14, Preb, Prl3d1, Prmt7, Prpf31, Ptgr1, Pth1r, Ptp4a2, Ptpn2, Pttg1ip, Pxk, Pxylp1, Pyy, Rab23, Rab28,
Rab8a, Rabl2, Rbm45, Rbms1, Rbpms2, Rhobtb3, Rhot2, Rps9, Rrm2b, Rsbn1, Rspo1, Rufy1, Rwdd2a, Scn11a, Scube3, Sec61a1, Selenok, Serinc1, Spp1, Shh, Shtn1, Slc25a21, Slc25a25, Slc30a7, Slc38a10,
Slc40a1, Slc6a19, Smc3, Smc6, Sms, Snap47, Sparc, Spn, Sppl3, Sst, Stag3, Stau2, Stim1, Stra6, Sun1, Sun2, Swt1, Syce2, Syk, Syt1, Tbc1d1, Tceal1, Tcf20, Tcf7l2, Tenm4,
Tfeb, Tg, Thoc1, Thsd7a, Tle4, Tmco6, Tmem108, Tmem129, Tmem161b, Tmem163, Tnfsf11, Tnfsf18, Topors, Trappc10, Trappc9, Trip13, Trpa1, Tspan9, Ttll1, Tulp3, Ube2d3, Ube2j1, Ube3a, Ube4a, Uhrf2,
Upb1, Usp33, Usp38, Usp42, Vps25, Ythdc2, Zbtb45, Zcchc2, Zdhhc16, Zfp202, Zfp30, Zfp462, Zfp467, Zfp593, Zfp629, Zfp746, Zfp92
